OSTM1
Homo sapiens, miEAA, NPInter precursor

microRNAs (3):
hsa-mir-6807, hsa-mir-196a-2, hsa-mir-320a
